C1QL2 (Homo sapiens): relations recorded in MSigDB transcription factor motif sets

C1QL2 has its expression controlled by GTF3A; PAX4.